microRNA set: MED1
Species: Homo sapiens
Database: miEAA, NPInter mature

microRNAs (29):
hsa-miR-1252-5p hsa-miR-125b-5p hsa-miR-1266-5p hsa-miR-1290 hsa-miR-1323 hsa-miR-135a-5p hsa-miR-135b-3p hsa-miR-205-5p hsa-miR-3134 hsa-miR-3159 hsa-miR-3161 hsa-miR-412-3p hsa-miR-4270 hsa-miR-4286 hsa-miR-452-3p hsa-miR-495-3p hsa-miR-497-3p hsa-miR-548d-3p hsa-miR-548o-3p hsa-miR-561-3p hsa-miR-5688 hsa-miR-589-3p hsa-miR-590-3p hsa-miR-604 hsa-miR-625-3p
hsa-miR-629-3p hsa-miR-647 hsa-miR-7-1-3p hsa-miR-7-2-3p
